Organism: Macaca mulatta
Source: Gene Ontology annotations
Aspect: biological process
Evidence codes: IBA biological aspect of ancestor; IEA electronic annotation

Genes annotated directly (3):
- OCIAD2 (OCIA domain containing 2): involved in, IEA
- LYRM7 (LYR motif containing 7): involved in, IEA; IBA
- UQCC3 (ubiquinol-cytochrome c reductase complex assembly factor 3): involved in, IEA

Genes annotated directly: involved in, IBA; IEA (5):
BCS1L TTC19 UQCC1 UQCC2 UQCC6

GO term: mitochondrial respiratory chain complex III assembly
The aggregation, arrangement and bonding together of a set of components to form the cytochrome bc(1) complex (also known as ubiquinol-cytochrome c reductase), in the mitochondrial inner membrane.
Identifier: GO:0034551
Synonyms: mitochondrial cytochrome bc(1) complex assembly
Parent terms: is a respiratory chain complex III assembly; is a mitochondrial respiratory chain complex assembly
